Gene list: Hunger
Species: Homo sapiens
Database: Harmonizome dataset DisGeNET Gene-Phenotype Associations
Link: https://www.disgenet.org/browser/0/1/0/C0020175
Set type: phenotype
Association: gene-phenotype associations curated from genetic association studies
Measurement: genetic association by data aggregation from genome-wide association and other genetic association studies

Genes (68):
- LALBA (lactalbumin alpha)
- CCK (cholecystokinin)
- EHMT1 (euchromatic histone lysine methyltransferase 1)
- DESI1 (desumoylating isopeptidase 1)
- EBP (EBP cholestenol delta-isomerase)
- MLN (motilin)
- HMGB1 (high mobility group box 1)
- PGR (progesterone receptor)
- DNMT3B (DNA methyltransferase 3 beta)
- PYY (peptide YY)
- SLC6A2 (solute carrier family 6 member 2)
- GNB3 (G protein subunit beta 3)
- GNAS (GNAS complex locus)
- SST (somatostatin)
- IL6 (interleukin 6)
- RIT2 (Ras like without CAAX 2)
- MC4R (melanocortin 4 receptor)
- MAGEL2 (MAGE family member L2)
- MRGPRX3 (MAS related GPR family member X3)
- NPY (neuropeptide Y)
- LYPLAL1 (lysophospholipase like 1)
- FZD4 (frizzled class receptor 4)
- LPAR3 (lysophosphatidic acid receptor 3)
- TP73 (tumor protein p73)
- FASTK (Fas activated serine/threonine kinase)
- LGR6 (leucine rich repeat containing G protein-coupled receptor 6)
- SOSTDC1 (sclerostin domain containing 1)
- MRGPRX4 (MAS related GPR family member X4)
- IAPP (islet amyloid polypeptide)
- SLC35G1 (solute carrier family 35 member G1)
- MOK (MOK protein kinase)
- AGRP (agouti related neuropeptide)
- GHSR (growth hormone secretagogue receptor)
- OXER1 (oxoeicosanoid receptor 1)
- CRAT (carnitine O-acetyltransferase)
- LEP (leptin)
- ADIPOQ (adiponectin, C1Q and collagen domain containing)
- NMB (neuromedin B)
- MRGPRX1 (MAS related GPR family member X1)
- GLP1R (glucagon like peptide 1 receptor)
- BCHE (butyrylcholinesterase)
- BDNF (brain derived neurotrophic factor)
- PPARG (peroxisome proliferator activated receptor gamma)
- GPRC6A (G protein-coupled receptor class C group 6 member A)
- FTO (FTO alpha-ketoglutarate dependent dioxygenase)
- NELL2 (neural EGFL like 2)
- ARTN (artemin)
- TAS2R38 (taste 2 receptor member 38)
- GCG (glucagon)
- CD36 (CD36 molecule (CD36 blood group))
- LOC102723971 (lipocalin 1-like)
- GPR151 (G protein-coupled receptor 151)
- CFP (complement factor properdin)
- AGER (advanced glycosylation end-product specific receptor)
- LDLR (low density lipoprotein receptor)
- HSD11B2 (hydroxysteroid 11-beta dehydrogenase 2)
- INSR (insulin receptor)
- NR3C1 (nuclear receptor subfamily 3 group C member 1)
- NUCB2 (nucleobindin 2)
- POMC (proopiomelanocortin)
- MCHR2 (melanin concentrating hormone receptor 2)
- ESR1 (estrogen receptor 1)
- INO80B (INO80 complex subunit B)
- LPP (LIM domain containing preferred translocation partner in lipoma)
- ARHGAP24 (Rho GTPase activating protein 24)
- ZGLP1 (zinc finger GATA like protein 1)
- MC3R (melanocortin 3 receptor)
- CNR1 (cannabinoid receptor 1)
